# generalized abnormality of skin

Organism: Homo sapiens
Source: Harmonizome dataset GWASdb SNP-Phenotype Associations
Set type: phenotype
Association: gene-phenotype associations by manual GWAS curation
Measurement: genetic association by data aggregation from genome-wide association and other genetic association studies

An abnormality of the skin that is not localized to any one particular region. (Human Phenotype Ontology, HP_0011354)

Genes (382):
HERC2, MC1R, FANCA, AFG3L1P, IRF4, OCA2, ZNF276, DPEP1, SPATA33, SPIRE2, HLA-C, CDK10, CHMP1A, TYR, TNXB, PRDM7, SLC44A4, DBNDD1, ANKRD11, CTXN2, NOTCH4, HBB, CCHCR1, CPNE7, C2,
MUC22, TSBP1, IL13, SPG7, RNF5, HCP5, SPATA2L, IL12B, TNF, BTNL2, TRIM15, DRC4, ZNF365, ABHD16A, DDX39B, DUT, CENPBD1P, LST1, EIF6, PSORS1C1, SLC24A4, MUCL3, GLB1, TRAF3IP2, REV3L,
LPP, ZNF778, SLC12A1, HCG22, HLA-DOB, SLC24A5, ATXN2, KCNH7, LOC285626, MUC21, CSMD1, C1QTNF6, RNASET2, POU5F1, OR51F1, RAD50, RERE, TRIM40, IKZF4, SHC4, IL2RA, OR51B5, DDR1, TCF19, NEDD4,
RPGRIP1L, MCCD1, ABO, ATP6V1G2-DDX39B, UBASH3A, TNFAIP3, GJB2, CDH13, CAST, NOS2, TYK2, WWOX, HLA-DQA1, ZNF816-ZNF321P, ATP2B4, CEP152, SLC45A2, AGPAT1, TCHH, BNC2, EGFL8, MAML2, TCF25, ATP8B4, FBXL19,
MTHFD1L, STAT2, RYR2, SLC1A2, FNDC3A, GTF2H4, PIGU, ZC3H12D, NCOA6, GRM5, ATAT1, OPCML, GZMB, TPCN2, SEMA6D, PSORS1C3, SPATA2, TRIM31, PRORP, TG, BACH2, RTEL1, IL23R, SNORD48, KIF3A,
CASP7, TRIM26, NEU1, TMEM232, FOXP1, ACSF3, TICAM1, SMOC2, HLA-A, COL6A5, CEP350, PRKAG2, SLC19A1, APOE, MAP3K5, POMGNT2, ZMIZ1, ZNF804A, CRACR2A, NREP, SLC22A23, RNF114, PKDCC, COG6, ALDH1A1,
OAF, NXPH1, IMMP2L, PRDM15, ATP8B1, ANO2, TFDP1, THTPA, NTN4, PPARGC1B, NEK6, SH2B3, ICA1, LGR4, POLR3G, LMO1, ITLN2, PPP3CA, TOMM40, NCF4, DDC, NTM, CLEC16A, TSC1, NR1I2,
PELI1, OR51E2, MAGI2, BCL7C, UBE2E2, IMPG2, MAST2, LOC400655, SLC24A3, DIS3L2, PHF12, ANKRD55, PLXNA4, LRRN2, ARHGAP31, CNNM1, ACO1, PLEKHA6, SETD1A, PRKN, FTO, CNTN4, THRB, FAM53B, TNFRSF11A,
EFCAB5, MYLK, TSPAN18, TMEM273, SOX5, ILF3, CGNL1, SF3A2, LOC646890, TMEM131L, RIGI, WHR1, TVP23A, FBN1, M6PR, ZNF18, TMEM100, COL28A1, CIB4, CPNE4, ST3GAL1, CIAPIN1, CD244, NETO1, CHST8,
INSC, ETV6, PCBP1-AS1, STON2, SRBD1, LOC440040, STXBP6, PRKCQ, CFAP161, ESPNP, FAM91A1, TGM6, RNF103-CHMP3, EXOC2, DOK6, YPEL1, PPIL2, ELMO1, MTMR10, MEIS1, MBNL2, MAPK6, ANKRD44, ACCSL, HNMT,
NEDD4L, CNTNAP5, VPS13B, ORC5, IVD, POLR2C, SEMA5B, KIRREL3, ADAMTS6, STAC, TSHZ2, PHLDB2, TMTC1, MS4A14, GABRB1, ITPR1, CTNND2, DZANK1, SCG3, DLGAP1, HNRNPUL1, DSC3, NCKAP5, IQSEC2, IL1R2,
TSEN54, COL4A2, SEMA3A, DACH1, ASL, GSDMB, SLC26A6, BEND6, MAEL, LOC152225, CLYBL, ARVCF, RELN, CASP6, OR13D1, GALNT18, ZHX2, PALS2, BSND, PAPSS2, SHLD2, MOB3B, CHST11, PLXNC1, PRH1-PRR4,
GABRG3, CDH19, NPSR1, CRLS1, SORCS1, COL6A2, BAG3, LRP1B, LRRTM4, HS3ST4, DOCK4, ETV7, ZNF605, LOC648987, PRR5L, TRPC4AP, GAK, ZNF329, DNAJC6, DPF3, RAD52, HIVEP3, GTF2A1, LINC01194, AKAP13,
MPDZ, CPEB2, GHSR, LOC400927, FA2H, LINC01587, CEP72, GRXCR1, MRPL4, UBE2L3, TCF4, GSDME, DIPK1C, DCLK1, TTLL5, ZC3H12C, CDH4, GSDMA, TMEM51-AS1, FUT2, CFAP77, SLC20A2, PEMT, ERBB4, SOS2,
RFTN1, B3GALT5, DEPTOR, NCS1, BHMT2, PEX5, NCAM2, GGT7, NTRK2, CSF1R, NFKBIA, CSN3, IFIH1, POLR1HASP, DDAH1, LCN1, SMAD2, IGSF21, CUX2, KIF24, ERAP1, YEATS2, PTGER3, UBR7, CHRNA2,
CREB3L2, PVR, IPCEF1, ERAP2, BCL2, DNMT1, ADAMTSL1

Link: http://jjwanglab.org/gwasdb/gwasdb2/gwasdb2/go_trait/HP:0011354
